schizophrenia 9
Rattus norvegicus, Alliance of Genome Resources disease annotations

A schizophrenia that has material basis in a mutation of the DISC1 gene on chromosome 1q42.2.

Identifier: DOID:0070085
Synonyms: schizophrenia 9 with or without an affective disorder; SCHIZOPHRENIA SUSCEPTIBILITY LOCUS, CHROMOSOME 1q42-RELATED; SCZD9
Parent terms: is a monogenic disease; is a schizophrenia
Evidence codes: IEA electronic annotation

Associated genes (1):
- Disc1 (DISC1 scaffold protein): implicated via orthology, IEA based on DISC1 (Hsa)
